Gene list: GOBP_NEGATIVE_REGULATION_OF_MYOBLAST_DIFFERENTIATION
Species: Homo sapiens
Database: MSigDB 2026.2.Hs, GO biological process
Description: negative regulation of myoblast differentiation
Exact source: GO:0045662

Members (20):
SRA1, SOX8, BMP4, DDIT3, TMEM182, TBX3, PRICKLE1, ANKRD2, NOTCH1, SOX9, PPARD, TGFB1, ID3, SOSTDC1, ZFHX3, EID2B, SOX4, CSRP3, MSTN, DLL1
